# peptide biosynthetic process

Organism: Canis lupus familiaris
Source: Gene Ontology annotations
Aspect: biological process
Evidence codes: IEA electronic annotation

The chemical reactions and pathways resulting in the formation of peptides, compounds of 2 or more (but usually less than 100) amino acids where the alpha carboxyl group of one is bound to the alpha amino group of another. This may include the translation of a precursor protein and its subsequent processing into a functional peptide.

Genes annotated directly (3):
- FURIN (furin, paired basic amino acid cleaving enzyme): involved in, IEA
- PCSK5 (proprotein convertase subtilisin/kexin type 5): involved in, IEA
- PCSK1 (proprotein convertase subtilisin/kexin type 1): involved in, IEA

Further genes annotated to more specific terms (8):
- GCLM (glutamate-cysteine ligase modifier subunit)
- GCLC (glutamate-cysteine ligase catalytic subunit)
- BDH2 (3-hydroxybutyrate dehydrogenase 2)
- GSS (glutathione synthetase)
- SLC1A1 (solute carrier family 1 member 1)
- CNDP2 (carnosine dipeptidase 2)
- MGST2 (microsomal glutathione S-transferase 2)
- AASDH (aminoadipate-semialdehyde dehydrogenase)

Identifier: GO:0043043
Synonyms: peptide anabolism; peptide biosynthesis; peptide formation; peptide synthesis
Parent terms: is a peptide metabolic process; is a biosynthetic process
Child terms with annotated genes: nonribosomal peptide biosynthetic process (8)
